Relations of Homo sapiens EIF2AK1 in curated interaction databases, through Pathway Commons

EIF2AK1 interacts with AP3B1 (IntAct/BioGRID) [PMID 27173435]; ARRB2 (IntAct/BioGRID) [PMID 32707033]; ATRX (IntAct/BioGRID) [PMID 27173435]; BMI1 (IntAct) [PMID 34316702]; CACYBP (IntAct/BioGRID) [PMID 32707033]; CDC37 (IntAct/BioGRID/HPRD) [PMID 11036079, 32707033, 33961781]; CDK6 (IntAct/BioGRID) [PMID 26186194, 28514442, 33961781]; DDX20 (IntAct/BioGRID) [PMID 27173435]; DELE1 (IntAct/BioGRID) [PMID 26186194, 28514442, 33961781]; DISC1 (IntAct) [PMID 31413325]; EAF1 (IntAct/BioGRID) [PMID 27173435]; EIF2A (IntAct) [PMID 22268531]; EIF2S1 (BioGRID/HPRD) [PMID 10542257, 11041858]; FASLG (IntAct/BioGRID) [PMID 26186194, 28514442, 33961781]; FKBP5 (IntAct/BioGRID) [PMID 32707033, 35271311]; H1-5 (IntAct/BioGRID) [PMID 30021884]; HSP90AA1 (IntAct/BioGRID/HPRD) [PMID 11036079, 22939624, 32707033]; HSP90AB1 (IntAct/BioGRID) [PMID 22939624, 32707033]; HSPA8 (IntAct/BioGRID) [PMID 29568061, 31273097]; HSPB8 (IntAct) [PMID 31273097]; KDM1A (BioGRID) [PMID 34079125]; LCOR (IntAct) [PMID 35914814]; LIG4 (BioGRID) [PMID 22990118]; MDM2 (BioGRID) [PMID 24147044]; MFAP1 (IntAct/BioGRID) [PMID 27173435].
EIF2AK1 interacts with NAF1 (IntAct/BioGRID) [PMID 27173435]; POLD1 (IntAct/BioGRID) [PMID 27173435]; RBM14 (IntAct/BioGRID) [PMID 27173435]; STUB1 (IntAct/BioGRID) [PMID 32707033]; TGFBR1 (BIND) [PMID 15761153].